Relations of Homo sapiens TTC31 in curated interaction databases, through Pathway Commons

TTC31 interacts with BLM (IntAct) [PMID 26496610]; CPEB1 (IntAct/BioGRID) [PMID 35140242]; DCAF4 (BioGRID) [PMID 37689310]; HNF1A (BIND) [PMID 14988562]; HNF4A (BIND) [PMID 14988562]; IFI30 (IntAct/BioGRID) [PMID 26186194, 28514442, 33961781]; KRAS (IntAct/BioGRID) [PMID 26496610]; LZTS2 (IntAct/BioGRID) [PMID 28514442, 29395067, 33961781]; MMGT1 (IntAct/BioGRID) [PMID 26496610]; NXF2 (IntAct/BioGRID) [PMID 28514442, 33961781]; NXF2B (IntAct/BioGRID) [PMID 28514442, 33961781]; OGT (BioGRID) [PMID 32994395]; OTUD4 (BioGRID) [PMID 29395067]; PABPC1 (IntAct) [PMID 26496610]; RNF214 (BioGRID) [PMID 29395067]; SLC31A1 (BioGRID) [PMID 33961781]; VPS16 (IntAct/BioGRID) [PMID 26496610]; ZC3H7A (BioGRID) [PMID 29395067, 30995489]; ZFP36 (BioGRID) [PMID 29395067]; ZNF460 (BioGRID) [PMID 33961781].